iModulon: CAMP resistance iModulon
Species: Salmonella enterica Typhimurium LT2
Database: iModulonDB, dataset core
Category: Uncharacterized
Method: independent component analysis of an RNA expression compendium
Expression variance explained: 0.72%

Member genes:
- apaH (STM0088): diadenosine tetraphosphatase [Signal transduction mechanisms]
- apaG (STM0089): putative cytoplasmic protein [Inorganic ion transport and metabolism]
- ksgA (STM0090): S-adenosylmethionine-6-N',N'-adenosyl (rRNA) dimethyltransferase; kasugamycin resistance [Translation, ribosomal structure and biogenesis]
- pdxA (STM0091): NAD-dependent dehydrogenase/carboxylase [Coenzyme transport and metabolism]
- murE (STM0123): UDP-N-acetylmuramoylalanyl-D-glutamate 2,6-diaminopimelate ligase [Cell wall/membrane/envelope biogenesis]
- murF (STM0124): D-alanine:D-alanine-adding enzyme [Cell wall/membrane/envelope biogenesis]
- mraY (STM0125): phospho-N-acetylmuramoyl-pentapeptide transferase [Cell wall/membrane/envelope biogenesis]
- nadD (STM0645): putative nicotinic acid mononucleotide adenylyltransferase [Coenzyme transport and metabolism]
- holA (STM0646): DNA polymerase III, delta subunit [Replication, recombination and repair]
- yliD (STM0851): putative ABC transporter inner membrane component [Amino acid transport and metabolism]
- aat (STM0955): leucyl, phenylalanyl-tRNA-protein transferase [Post-translational modification, protein turnover,and chaperones]
- pqiA (STM1063): paraquat-inducible protein A [Function unknown]
- nth (STM1453): endonuclease III [Replication, recombination and repair]
- ydgQ (STM1454): putative membrane NADH-quinone reductase protein [Energy production and conversion]
- ydgP (STM1455): putative Na+-transporting NADH:ubiquinone oxidoreductase gamma subunit [Energy production and conversion]
- ydgO (STM1456): putative oxidoreductase [Energy production and conversion]
- sapD (STM1695): ABC superfamily peptide transport protein [Inorganic ion transport and metabolism]
- sapF (STM1696): ABC superfamily peptide transport protein [Inorganic ion transport and metabolism]
- yejE (STM2218): putative ABC-type dipeptide/oligopeptide/nickel transport systems, permease component [Inorganic ion transport and metabolism]
- yejF (STM2219): putative ATPase component of ABC-type transport system [Inorganic ion transport and metabolism]
- STM2300: putative cytoplasmic protein [Carbohydrate transport and metabolism]
- pqaB (STM2301): putative melittin resistance protein [Lipid transport and metabolism]
- STM2303: putative inner membrane protein [Intracellular trafficking, secretion, and vesicular transport]
- sufI (STM3172): suppressor of ftsI [Cell cycle control, cell division, chromosome partitioning]
- yhbG (STM3319): putative ABC superfamily transport protein [Function unknown]
- cafA (STM3370): RNase G [Translation, ribosomal structure and biogenesis]
- yhdE (STM3371): putative inhibitor of septum formation [Cell cycle control, cell division, chromosome partitioning]
- mreD (STM3372): rod shape-determining protein [Cell wall/membrane/envelope biogenesis]
- bcsC (STM3617): endo-1,4-D-glucanase [Carbohydrate transport and metabolism]
- yhjN (STM3618): putative cellulose synthase [Cell wall/membrane/envelope biogenesis]
- yibD (STM3707): putative glycosyltransferase [Function unknown]
- rfaB (STM3719): UDP-D-galactose:(glucosyl)lipopolysaccharide-1,6-D-galactosyltransferase [Cell wall/membrane/envelope biogenesis]
- yibR (STM3720): putative inner membrane protein [Cell wall/membrane/envelope biogenesis]
- recG (STM3744): DNA helicase [Replication, recombination and repair]
- rffG (STM3922): dTDP-glucose 4,6-dehydratase [Cell wall/membrane/envelope biogenesis]
- STM4496: putative ATPase involved in DNA repair [Replication, recombination and repair]
